Organism: Homo sapiens
Source: Harmonizome dataset GeneRIF Biological Term Annotations
Set type: biological term
Association: gene-biological term associations from literature-supported statements describing functions of genes
Measurement: association by literature curation

Genes (7):
ADORA2B HDAC6 MME PLA2G4A NOD2 STAT5B LTF

Gene set: enteritis
